MP:0003408 increased width of hypertrophic chondrocyte zone
Mus musculus, Enrichr library MGI Mammalian Phenotype 2017

Set type: genes associated with a phenotype

Genes (33):
Mmp13, Galns, Socs2, Fgf18, Fgf21, Phex, Flnb, Acp5, Ccn2, Ltbp3, Vdr, Smad3, Casr, Csf1, Mmp9, Adam17, Smpd3, Mmp14, Sox9, Pthlh, Tcirg1, Pth, Fgfr3, Col10a1, Hspg2,
Csf1r, Tnfsf11, Mitf, Ror2, Foxc1, Rgs10, Runx2, Mir140
